Gene set: 9,10-dihydro-2,5-dimethoxyphenanthrene-1,7-diol
Species: Homo sapiens
Database: Harmonizome dataset CTD Gene-Chemical Interactions
Link: http://ctdbase.org/detail.go?type=chem&acc=C550091
Set type: chemical
Association: gene-chemical associations by manual literature curation
Measurement: association by literature curation

Genes (10):
MYD88, RELA, PTGS2, TLR4, TIRAP, NFKBIA, TNF, IL1B, IKBKG, CXCL8
